Relations of Homo sapiens EPOR in curated interaction databases, through Pathway Commons

EPOR interacts with ATXN2L (IntAct/BioGRID/HPRD) [PMID 11784712]; BTRC (BioGRID) [PMID 17327410]; CBL (BioGRID/HPRD) [PMID 10374881, 11443118]; CISH (IntAct/BioGRID/HPRD) [PMID 7796808, 11781573, 15644415, 16961462, 28038963]; CRKL (BioGRID/HPRD) [PMID 9129019, 9344843, 11443118]; CSF2RB (HPRD) [PMID 12488507]; CUL2 (BioGRID) [PMID 26846855]; EGLN3 (BioGRID) [PMID 26846855]; ELOB (BioGRID) [PMID 26846855]; ELOC (BioGRID) [PMID 26846855]; EPO (BIND/IntAct/DIP/BioGRID/HPRD) [PMID 8662939, 9030560, 9774108, 9808045, 10318834, 10388848 and 4 more]; GAB1 (HPRD) [PMID 10455108]; GGA1 (IntAct) [PMID 27901063]; GGA2 (IntAct) [PMID 27901063]; GNAI1 (BioGRID/HPRD) [PMID 12538595]; GRAP (BioGRID/HPRD) [PMID 8647802]; GRB2 (BioGRID/HPRD) [PMID 7534299, 8647802, 9129019]; IL3RA (HPRD) [PMID 7651724]; INPP5D (IntAct/BioGRID/HPRD) [PMID 10660611, 15644415]; IRS2 (BioGRID) [PMID 9334184]; JAK2 (BioGRID/HPRD) [PMID 8343951, 11779507, 14982882]; KIT (HPRD) [PMID 7545788, 11124255]; KITLG (HPRD) [PMID 11124255]; KLK3 (HPRD) [PMID 10374881]; LYN (BioGRID/HPRD) [PMID 9573010].
EPOR interacts with MAPK1 (HPRD) [PMID 12538595]; MAPK3 (HPRD) [PMID 12538595]; MST1R (BioGRID/HPRD) [PMID 14982882]; NOSIP (BioGRID) [PMID 12746455]; PIK3R1 (BioGRID) [PMID 7559499, 9162069, 12506011, 15644415, 24113870]; PLCG1 (BioGRID/HPRD) [PMID 15329338, 15644415]; PLCG2 (IntAct/HPRD) [PMID 15644415, 15953601]; PTPN1 (IntAct) [PMID 14527337]; PTPN11 (BioGRID/HPRD) [PMID 7534299, 8639815]; PTPN6 (IntAct/BioGRID/HPRD) [PMID 7228577, 7528537, 7528577, 7889566]; PTPRB (IntAct) [PMID 19167335]; PTPRC (IntAct) [PMID 19167335]; PTPRG (IntAct) [PMID 19167335]; PTPRJ (IntAct) [PMID 19167335]; PTPRO (IntAct) [PMID 19167335]; RACK1 (BIND/BioGRID/HPRD) [PMID 12960323]; SH2B2 (BioGRID/HPRD) [PMID 10374881]; SHC1 (BioGRID/HPRD) [PMID 8400282]; SOCS2 (IntAct/BioGRID) [PMID 11781573, 15644415, 16675548, 16961462]; SOCS3 (IntAct/BioGRID/HPRD) [PMID 10882725, 12027890]; SRC (BioGRID) [PMID 21075308]; STAT5A (BioGRID/HPRD) [PMID 8977232, 10374881, 15644415]; STAT5B (IntAct/HPRD) [PMID 8977232, 31175292]; SYK (BioGRID) [PMID 9852052]; TEC (HPRD) [PMID 7651724].
EPOR interacts with VAV1 (BioGRID/HPRD) [PMID 7651724, 9162069]; VHL (BioGRID) [PMID 26846855].
EPOR is in a complex with EPO (CORUM) [PMID 9774108, 15561601, 15752978].